Organism: Mus musculus
Source: UniBind robust binding sites (part 1 of 5)
Method: ChIP-seq peaks with a well-placed motif match, within 1000 bases of a transcription start site; from most of the collection's experiments

Genes with a site, most supported first (13165):
Slc25a45, Bbs12, S100a3, Ppp1r15b, Gm26616, Cnih4, Stx11, ENSMUSG00000093006, Slfn10, Lgals8, Ankrd55, Gm49180, ENSMUSG00000114621, Gm19510, Hmox2, ENSMUSG00000102101, D16Ertd472e, Runx1, Fut7, Prr5l, Morrbid, Tnfrsf8, Kcnn4, Gm14377, Coq10b,
Gm37552, Rabgap1l, Suco, ENSMUSG00000054027, ENSMUSG00000112711, Xbp1, Ksr1, Gm11714, Amz2, Ighv1-47, Gm47586, Gm26660, Kbtbd7, Gm36677, Tg, Il2rb, Crem, Rbm27, Gm4013, Gm54420, Jak2, Dhrs9, Qser1, Dpy19l4, Inip,
ENSMUSG00000085099, Gm43717, H1f8, Leng8, D030047H15Rik, Opa3, Emp3, Ist1, Gm47957, Tcea1, Mpp4, Cfap126, Cnksr3, Gm48189, ENSMUSG00000097742, Midn, Tmem19, Ddit3, ENSMUSG00000092384, LOC139637967, Myo18a, Spag9, H3f3b, Ubald2, Entpd5,
Bbof1, Cdca4, Gpr132, Ptch1, Gm47418, ENSMUSG00000114554, Kif2a, 3830408C21Rik, Gm15288, Gm48876, ENSMUSG00000102151, Lcp1, ENSMUSG00000114980, ENSMUSG00000098308, Slc38a1, Cela1, Btla, Cldnd1, Mir155hg, Bach1, Synj2, Riok2, Gm53028, ENSMUSG00000117414, Mapre2,
Nars1, Tubb6, ENSMUSG00000098462, Notch1, Ptpa, ENSMUSG00000108210, Arhgap11a, Fam110a, Zswim1, Dclk1, Mcl1, Gbp3, ENSMUSG00000083872, Stk40, Klhl21, Gm9768, Gm42602, Gm42601, Lin54, ENSMUSG00000106127, Pdap1, Bud31, ENSMUSG00000087647, Gm15409, ENSMUSG00000108207,
Cyren, Gm25283, Gimap8, Vgll4, Zfp36, Plekha4, Ppp1r15a, Isg20, Herpud1, Gm15890, 4933408N05Rik, Tomm20, Arid3b, 4930554C24Rik, Csrnp1, ENSMUSG00000111639, Mir361, Ptp4a1, ENSMUSG00000100247, Niban1, Rnasel, C230024C17Rik, D730003I15Rik, Mical1, 1700027J07Rik,
ENSMUSG00000112619, Zwint, Bltp3b, Gm48851, Yeats4, Gm48772, Gm11998, Aftph, Rtn4, Specc1, Cd68, Polr2a, Slfn3, Pnpla8, Gm47096, Gm3791, Mideas, Gtf2a1, Kcnk10, Gm47196, ENSMUSG00000053499, Tbce, ENSMUSG00000113459, Ktn1, Fdft1,
ENSMUSG00000114446, Ipo5, Fbxo4, Trib1, Plec, Ezr, ENSMUSG00000085705, Zfp945, Pdxk-ps, Rmc1, Rpl21-ps8, Fam107b, Traf1, Kbtbd4, Ndufs3, Srxn1, Asxl1, 2500004C02Rik, Gm14221, Eya2, Ube2v1, Il6ra, Gm42809, Rfx5, Cdc42se1,
Mllt11, Dph5, A930005H10Rik, Usp53, Metap1, Eif4e, Mir1956, Dnajb5, Col15a1, Txn1, Klhl9, Gm26566, Cmpk1, Tnfrsf1b, Abcb8, Fosl2, Gm43184, Ugdh, Cxcl10, ENSMUSG00000088742, Lrrc8b, Zkscan1, Pomp, Ndufa5, Asb15,
Stmp1, Zc3hav1, ENSMUSG00000108574, Emp1, ENSMUSG00000108427, Gm22226, Stard10, Fhip1b, Rnh1, ENSMUSG00000110015, Ocel1, Adgrg1, Ap1g1, Rpl13, Jaml, Pou2af1, Eef1a1, Gm37805, Tgfbr2, Lrrfip1, Ubxn4, Gm28512, Gm37982, ENSMUSG00000094131, Tnfaip3,
Ahi1, Arhgap18, Snx3, Jmjd1c, Gm32255, Cabcoco1, Trappc10, Tmpo, Tbc1d15, Myl6b, Morc2a, Tug1, Plek, Fnip1, Trpv2, Spem3, Myo1c, ENSMUSG00000070354, Evi2a, Psmd11, Dusp14, Spop, Acly, Ccdc43, Fdxr,
Recql5, Sap30bp, Cyth1, Gm10465, Klhdc2, Cinp, Eif5, Esyt2, Gm48079, Gm35413, Gm48017, Elmo1, Dusp22, Susd3, Fgd3, Ippk, Cast, Glrx, Tnpo1, Gm49256, Gzmb, Gm37820, Wdfy2, Mir8098, Elf1,
Tmem184b, Pced1b, Ccdc50, Tnk2, Slc49a4, Gm49735, Gm21926, Prss30, Spsb3, Nubp2, Kifc5b, Hsp90ab1, Tnfsf14, Ypel5, Rhoq, Rps14, Tcof1, Rin1, Gm31166, Rtn3, Slc3a2, C730002L08Rik, Sgms1, Cacul1, ENSMUSG00000092655,
Zeb2, Zeb2os, Tank, Itpripl1, Uckl1, Gm37170, Gm30292, Otud7b, Sars1, Gbp2, ENSMUSG00000087049, Mdn1, Atosb, Acot7, 5830416I19Rik, Rps15a-ps5, Sbds, Tyw1, Tes, Gm15473, Lncpint, Capg, Gm44012, Isy1, H2aj,
ENSMUSG00000105415, Pvr, Zfp180, Dkkl1, ENSMUSG00000003271, ENSMUSG00000109602, Gm44851, Gm10160, Rhog, Trim12a, Gm15133, Sec23ip, Or13a19, ENSMUSG00000099240, Irs2, Usp38, Ptger1, Itfg1, Phkb, Gm29395, Nmnat3, Qars1, Cmtm6, Pcmtd1, Il18rap,
Bard1, Atg16l1, Ugt1a6a, Sh3bp4, Slamf7, Or10aa1, Gm37033, Capn2, Utp25, Slc60a2b, ENSMUSG00000097890, Psap, Tysnd1, Sbno2, ENSMUSG00000088553, Mdm2, Ewsr1, Rhbdd3, Sertad2, Blmh, Nf1, Mrm1, Usp36, E2f6, Dus4l,
Polr1f, Sos2, Psma3, Rbm25, Ccdc88c, Asb13, Cmah, ENSMUSG00000084788, Gm47711, B230219D22Rik, F2rl2, Cdk7, Gm41043, Gm15326, Gm48300, Comtd1, A430057M04Rik, Ankrd28, Gm48917, Ap5m1, Exoc5, Gm49342, Pnp, Brix1, Rad1,
2310043O21Rik, Lrrc14, Recql4, Maff, Rangap1, Xrcc6, Rapgef3, Gm31814, Lpp, Mir28a, Gm2349, Gm49626, ENSMUSG00000085329, 1600002D24Rik, Mapk14, Pim1, Nfkbie, Kat2b, Wdr43, Ttc39c, Gm50063, Wdr36, Tmco6, Smim3, Rela,
Hnrnpul2, Ttc9c, Cd5, A430093F15Rik, ENSMUSG00000118047, Tjp2, Gm50173, Zfyve27, Sfxn3, ENSMUSG00000092966, Itprip, 4833407H14Rik, Cdnf, Msantd7, Hspa14, Gm23691, Nebl, Psd4, Zdhhc12, ENSMUSG00000098566, Bbs5, ENSMUSG00000081801, ENSMUSG00000083306, Knl1, Chac1,
Chp1, Exd1, Pdia3, Catsper2, Atp8b4, Slc20a1, Gm56350, Plagl2, Ggt7, Src, Ppp1r16b, ENSMUSG00000093063, Gm14321, Ca13, Pik3ca, ENSMUSG00000104166, Gm38326, Lmna, Snx27, Gm9889, Gm40182, ENSMUSG00000081592, Slc25a51, Klf4, Orc1,
Prpf38a, Spata6, Faah, Psmb2, Wasf2, Rcc2, Kcnab2, Gm18830, Srpk2, Rheb, Dnajb6, ENSMUSG00000053121, Tmem33, Nudt9, Gm43545, Pitpnb, ENSMUSG00000099219, Gm27680, Gm17122, Coq5, Scarb1, Katnal1, Mir129-1, Ahcyl2, Smarcad1,
Gadd45a, E230016M11Rik, Retsat, Elmod3, Ccdc174, Gm44712, Arl6ip5, ENSMUSG00000107946, Spx, Cmas, Selenow, ENSMUSG00000090075, Capns1, ENSMUSG00000109467, Zbtb32, Cln3, Ypel3, ENSMUSG00000055323, Edrf1, Zfp511, Tubgcp2, Or12j3, Bet1l, Ric8a, Nap1l4,
Tnfrsf23, Gm14376, Nr2c2ap, Lsm4, Il12rb1, Arhgap10, ENSMUSG00000097882, Adcy7, Glg1, Mlkl, Mir7687, Gm17571, Shfl, Cdkn2d, Herpud2, Gm29642, Chek1, 4930546K05Rik, Usp2, Clk3, Pdcd7, Slc17a5, Parp3, Inka1, Lrrfip2,
Ddx3x, Gm15232, Hccs, Tpp2, Aox1, Ctla4, Gm29358, Cops8, Otos, Vps4b, Gm37045, Dennd1b, Gm37648, Dusp12, Gm26620, ENSMUSG00000102234, Ppp2r5a, Aig1, Arfgef3, Gm32926, Gm48671, Tbata, Dnajc12, Gm16104, Bpifc,
Slc17a8, Gm32468, Gm12092, Zkscan6, Cluh, Slfn2, Snf8, Cwc25, Eif1, Vps25, Taco1, ENSMUSG00000085255, Map2k6, Septin9, Mir6937, Flvcr2, D130020L05Rik, Ppp4r3a, ENSMUSG00000113361, Adss1, Ighv1-58, BC005537, Smim13, Naa35, 9330111N05Rik,
Gm4211, Mef2c, Arsb, Gm47210, Mast4, Parp8, Pofut4, Glud1, Shld2, Zfp219, Gm49086, 2410022M11Rik, Gm34589, Mir5130, Kctd12, Slc39a4, Enthd1, Desi1, Tspo, Vdr, Dnaja3, Med15, ENSMUSG00000116946, Heg1, Gm49723,
6330415G19Rik, Elob, Hmga1, Gm49774, Tff1, Brd2, Gm50336, Gtf2h4, Ticam1, Myl12a, Gm49909, Socs5, Ino80c, Mir6361, Cep120, Gramd2b, Sec11c, ENSMUSG00000076229, ENSMUSG00000117754, ENSMUSG00000118294, Fosl1, ENSMUSG00000094281, Osbp, Fas, Btaf1,
Aldh18a1, Tm9sf3, ENSMUSG00000118369, Paxx, Gm13686, Gm13778, Cd44, Emc7, Trim69, Gm29010, Ap5s1, Prnp, Prn, Cass4, Adrm1, Rtel1, P2ry12, Tiparp, 4931440P22Rik, Map9, Smg5, Gba1, Psmb4, Gm43121, Csde1,
Rbm15, Sdcbp, Ube2j1, 4933421O10Rik, Ptbp3, Ubr4, ENSMUSG00000106269, Trmt44, Tbc1d14, Rhoh, Gpat3, ENSMUSG00000087611, ENSMUSG00000105826, Pop5, Denr, Asl, Zscan21, Brat1, 4930500F04Rik, ENSMUSG00000107387, Ndufb2, Gm16272, Gm5112, Clec2d, 2310001H17Rik,
Epn1, Zscan22, Plaur, Actn4, Zfp790, Fxyd5, Atf5, ENSMUSG00000074141, Nup62, Sphk2, Rpl18, Gm44686, Abhd2, ENSMUSG00000108387, Pold3, Lipt2, Gm45614, Apobr, Aldoa, Cd2bp2, Stx4a, Gm45267, Arrdc2, Slc35e1, ENSMUSG00000097000,
Gins3, Cbfb, Matcap1, ENSMUSG00000110611, Slc12a4, Usp10, ENSMUSG00000092329, Cdt1, Olfm2, Mrpl4, Siae, Spa17, Hmbs, Gm47271, Usp3, Plscr1, Ptpn23, Als2cl, Cxcr6, Wdr45, Gm45208, Eif1ax, Rb1cc1, ENSMUSG00000090031, Lmbrd1,
Dnajb2, Gm28100, Chit1, Tpr, Odr4, Rc3h1, Tnfsf4, Uap1, F11r, Mndal, Ifi203, ENSMUSG00000097261, ENSMUSG00000097845, Flvcr1, Gm33728, ENSMUSG00000088978, Ranbp2, Ap1b1, Zrsr1, Rel, Rars1, Rufy1, N4bp3, D930048N14Rik, Med9,
Med9os, Zswim7, Ttc19, Zfp287, Ndel1, Crk, Tlcd1, Atp5mc1, Plekhh3, Tmub2, Socs3, Mafg, Wdr45b, ENSMUSG00000113093, Crppa, Daam1, Gm39473, Tecpr2, Gm11292, Serpinb9, Secisbp2, Gm49392, Gm48575, Gm35215, Sgtb,
Gm6773, Slmap, Selenok, Sfmbt1, Psmc6, Gm49004, Trav6n-6, Sacs, Tsc22d1, Gm34529, Gm49077, Tmem65, Tyw2, Gm2682, Efr3a, Sla, Ddx17, Tbc1d22a, Gm49173, Tuba1c, Bin2, Itgb7, Abcc1, Sdf2l1, Ap2m1,
Pcyt1a, Mir6964, Map3k4, 4732491K20Rik, Psmb1, Gm36199, ENSMUSG00000117575, Tap2, Gm20496, Dhx16, Ppp1r11, Reep5, Ctnna1, Gm33732, Nedd4l, Poli, Gstp1, Rbm14, Gm21992, Gm50345, Ms4a4b, Zfand5, Smarca2, ENSMUSG00000097636, Gm13293,
Tor4a, Ndor1, Tmem203, Ciz1, Pip5kl1, ENSMUSG00000075405, Rabepk, Qtman, Cd82, Commd9, Arl14ep, Eif3j1, ENSMUSG00000104603, Spg11, Ahcy, ENSMUSG00000109877, Mmp24os1, Eif6, Gm16098, ENSMUSG00000092849, Mrgbp, Lime1, D3Ertd751e, Sclt1, Trim2,
Fbxw7, Arhgef2, ENSMUSG00000093390, Bola1, ENSMUSG00000088016, Dbt, Sass6, Trmt13, Wwp1, Atp6v0d2, Usp45, Ccdc107, Rmrp, Ctnnal1, Ecpas, Mir491, Gm49891, Plk3, Macf1, Sytl1, Tmco4, Capzb, Masp2, Tnfrsf9, Camta1,
Rpl22, Ssu72, Ppp1cb, Uvssa, Gm43020, Lias, Rpl9, Gm40314, Antxr2, Gm42759, Usp30, Gm14508, Rasal1, Gm15749, Rabgef1, Pilrb1, ENSMUSG00000106478, Hmgb1, Hilpda, Trbv31, Creb5, Fxyd4, Zfp248, Pex5, 4930417O13Rik,
Gabarapl1, ENSMUSG00000097675, Bcl2l14, Arhgdib, Tmem238, Fosb, Gm44698, Ercc1, Hnrnpl, Lgals7, ENSMUSG00000086628, Hikeshi, Alg8, Lrrc32, Thumpd1, Bag3, Gm45785, Tssc4, Dhcr7, Zswim4, Nudt21, Ogfod1, Zfp1, 6430548M08Rik, S1pr2,
Phldb1, Kif23, Tcf12, ENSMUSG00000100522, Pccb, Ccr4, Plp2, Psmb7-ps2, Pbdc1, Rbbp7, Atp6v1h, ENSMUSG00000102676, Cd28, Stk11ip, Ube2t, Cenpl, Dars2, ENSMUSG00000102363, Atf6, ENSMUSG00000053925, Mpz, Sdhc, Ly9, Zbtb18, Gm26801,
Rab32, Serinc1, Ddx21, Gm47257, 2610008E11Rik, Cirbp, Ndufs7, Timm13, Gadd45b, Gm33677, Tmbim4, Rdh1, Rdh16f1, Slc35e4, Kremen1, Ccm2, Gm12053, Dock2, Mat2b, Irgm1, Mgat1, Sqstm1, Uqcrq, Rapgef6, Map2k3os,
Tnfrsf13b, Xaf1, Sgsm2, Nek8, Evi2b, ENSMUSG00000064856, Zfp652, Psmb3, Coa3, Mpp3, Spata32, Pecam1, Milr1, Arsg, Slc16a6, Cd300lb, Mfsd11, Srsf2, Chmp6, Gm11774, ENSMUSG00000111916, ENSMUSG00000113792, Fntb, Fut8, Rnf113a2,
Erg28, Ttll5, Gm48405, Cep170b, Btbd6, A530046M15Rik, ENSMUSG00000114329, Nup153, Sptlc1, Cltb, Ctla2b, Zfp367, ENSMUSG00000112964, Lysmd3, Gm47075, F2r, Gm47851, Pde4d, Wdfy4, Ccser2, Ddhd1, Mir5131, Pnp2, Tox4, Rab2b,
Traj39, Emc9, Mphosph8, Btf3-ps18, Polr3d, Mir320, Med4, Nipbl, Il7r, Myo10, Pkhd1l1, Ebag9, Zfp572, ENSMUSG00000115693, Ptk2, Gm49066, Ccdc166, Ankrd54, ENSMUSG00000116190, Etv5, Gm30790, Usp16, Mrps6, Slc5a3, Gm49711,
Rsph3a, Gm1604a, Agpat4, Tbp, Zfp52, Unkl, Mettl26, Dusp1, Snrpc, Gm49999, Gm20493, Mdc1, Gm29402, Mocs1, Gm20540, Satb1, Vapa, Tgif1, Cebpz, Ndufaf7, ENSMUSG00000117446, Map3k2, Srp19, Sil1, Gm50149,
Gm50409, Rnmt, Mims1, Cdca5, Zfpl1, Ms4a20, Klf9, Nolc1, Nfkb2, Sfr1, Ablim1, Anapc2, Ssna1, C8g, Fbxw5, Hspa5, Cytip, Wipf1, Itga4, Ypel4, Harbi1, Atg13, Gm10804, Gm10801, Trim44,
Rmdn3, Mapda, Lcmt2, Epb41l1, Zmynd8, ENSMUSG00000083436, Pgrmc2, Gm26771, Ecm1, Gm5544, ENSMUSG00000084760, Rnpc3, Gclm, Cyp2u1, ENSMUSG00000097761, Gbp5, Glipr2, Gne, Prpf4, Cdc26, Focad, Plaa, Gm24468, Dmap1, Slc2a1,
Smap2, Rlf, Snora16a, Snhg12, ENSMUSG00000105911, Rcc1, Crybg2, Ddi2, Cyp51, Ift172, Gm40304, Arap2, C030018K13Rik, Tmem156, Thap6, Srrd, Hps4, Mlec, AI480526, Ogfod2, ENSMUSG00000085433, Slc46a3, Zyx, Gm33024, Timcc,
1600020E01Rik, Rab43, Tmf1, Arl8b, Eno2, Zfp384, H4c16, Gm43969, ENSMUSG00000107985, Napa, Sae1, Rps19, Pou2f2, Lin37, Klk9, Akt1s1, Tbc1d17, Mir707, Herc2, Gm34121, Furin, Uvrag, Gm45185, ENSMUSG00000110301, 1110004F10Rik,
ENSMUSG00000087621, Gm44652, Zfp771, Pkp3, Gm16350, Kbtbd11, Ubxn8, Gm29243, Vps37a, Cnot7, Sap30, Clcn3, Nek1, Zfp869, Ap1m1, ENSMUSG00000093276, Rbmxl1, N4bp1, Gm45640, Nae1, Ca7, Rrad, Gm33023, Osgin1, Keap1,
Ilf3, Cbl, Pafah1b2, Dixdc1, Fdxacb1, Cfap68, Pml, ENSMUSG00000088743, ENSMUSG00000111232, Ibtk, ENSMUSG00000103715, Tpbg, Cyb5r4, Rhoa, Tcta, Shisa5, Trex1, 4930520O04Rik, Gm33460, Ccr5, Wdr13, F8, Fundc2, Prkx, Acsl4,
Il17a, Ercc5, Gm17767, Cflar, Sumo1, Xrcc5, Agfg1, Cab39, Capn10, Pdcd1, Il24, Eif2d, ENSMUSG00000099959, Gm37101, Gm7626, Gm37748, ENSMUSG00000091993, Tagln2, Opn3, Chml, Lbr, Gm38358, Eprs1, Utrn, Plagl1,
Bclaf1, ENSMUSG00000069713, Qrsl1, Rtn4ip1, Ascc3, Smpdl3a, Slc25a16, Ado, Arid5b, Atp5f1d, Zbtb7a, Eef2, Matk, Mfsd12, Fzr1, Rab21, ENSMUSG00000112301, Rab3ip, ENSMUSG00000112627, Rap1b, Baz2a, Patz1, Ppia, ENSMUSG00000084231, ENSMUSG00000085091,
ENSMUSG00000085090, Btnl10, Natd1, Gm12273, ENSMUSG00000087120, Per1, Plscr3, Pelp1, Gm12319, Mtmr4, Nme1, Nme1-nme2, Cisd3, Ccr7, Psme3, ENSMUSG00000064702, Mif4gd, Grb2, Tmc6, Birc5, Mrpl12, Nbas, Rock2, Nol10, ENSMUSG00000114024,
ENSMUSG00000113745, Atxn7l1, Lrrc72, Atp5mj, Ncapg2, D430020J02Rik, Sugct, H3c1, E2f3, Gm23206, Nqo2, Rreb1, Ninj1, Card19, Caml, Il9, ENSMUSG00000110393, Pdcd6, Bdp1, Zswim6, Mir1904, Mtrex, Dhx29, Appl1, Dnah1,
Gm49217, Gnpnat1, Xpo4, Spata13, Gm34643, Nup155, Gm34150, Gm8705, Ppp1r16a, Micall1, Samm50, Hdac7, Nr4a1, Hspbap1, Hcls1, Tigit, Gtpbp8, Tfg, Rcan1, Prkn, Pacrg, Zfp948, Zfp983, ENSMUSG00000117070, Pgap6,
Atp6v0e, Kctd20, ENSMUSG00000117080, Kifc1, Neu1, Gm16181, Lrrc73, Zfp119b, Wdr33, Camk4, ENSMUSG00000097710, Pcdhgc5, Gnpda1, Slc26a2, Csnk1a1, Yif1a, 1110059E24Rik, Abhd17b, 2410080I02Rik, Gm29946, Pdlim1, BC037704, Rbm17, Vim, Med22,
Rpl7a, ENSMUSG00000075416, Golga2, Swi5, Mrrf, Rbm18, Gm13474, Nr4a2, Dnajc10, Cst7, Pofut1, Sla2, Gm14254, Gm11461, Aurka, Cstf1, ENSMUSG00000088004, Rpl22l1, ENSMUSG00000103827, Phc3, Acad9, Hspa4l, Mbnl1, Cd1d1, Mef2d,
Gm16048, Psmd4, ENSMUSG00000083546, ENSMUSG00000104835, 2010016I18Rik, Csf1, Slc72a1, 4930519L02Rik, Rps20, Gm24016, Dnaja1, Mir207, ENSMUSG00000046145, ENSMUSG00000073843, Slc31a2, ENSMUSG00000054351, Gm12708, Cimap2, ENSMUSG00000095676, Gnl2, Syf2, Epha2, Hspb7, Mtor, Gm13091,
Park7, Gm13645, ENSMUSG00000090057, Cdk5, Galnt11, Cgref1, Nop14, Grk4, Htt, Jakmip1, Med28, Uba6, Cox18, 5430416N02Rik, ENSMUSG00000098711, ENSMUSG00000098793, Gm42690, Chek2, Hscb, Oas3, Gm43069, Gm15747, Epo, Gnb2, ENSMUSG00000090873,
Pilrb2, Gm43495, Zfand2a, Card11, Lmtk2, Smurf1, Zfp655, Mir7k, Hoxa10, Ptcd3, Paip2b, Tmem43, Chchd4, Bhlhe40, 0610040F04Rik, Ptpn6, Gm20531, Wbp11, Gm22792, ENSMUSG00000085658, Klhl42, Bbc3, Zfp235, Dedd2, Sertad1,
Gm26810, Scn1b, Scaf1, Cyfip1, Lrrc28, Rlbp1, Crtc3, Efl1, Saxo2, Gm44861, Gm44633, Gm44507, Lrrc51, Trim5, Xylt1, Kdm8, Palld, Lpar2, Ell, Use1, Adgre5, Mt2, Gm45774, Fhod1, Slc9a5,
Wdr59, ENSMUSG00000088428, Gm20681, Rnf166, Ctu2, Chmp1a, Spata33, Fam89a, Rbm34, Casp1, Gm47321, Gm47319, Cwc15, Kdm4d, Gm38346, St3gal4, Gm25630, Msantd2, Il10ra, Sidt2, 4930550C14Rik, Scamp2, Arih1, Ca12, Anxa2,
Gm27186, C78334, Gm37953, Ppm1m, Tex264, Rassf1, ENSMUSG00000102300, Fam240a, Exosc7, Zdhhc3, Suv39h1, Rab39b, Gm25421, Jpx, ENSMUSG00000099189, Tsga10, Stat4, Gm20257, Gm37977, ENSMUSG00000093782, Gm15371, Rnu4atac, ENSMUSG00000107722, Gm37772, Ptpn7,
Ivns1abp, Acbd6, Cop1, Nme7, Blzf1, Mpc2, Akt3, Rab3gap2, Gm26169, Esr1, Gm24726, Perp, Mtfr2, Akap7, Prdm1, Nepn, Man1a, Gm16998, Ddx50, 1110002J07Rik, Gm26576, Cfap410, ENSMUSG00000085779, Ttc41, Pmch,
ENSMUSG00000089146, Cnot2, ENSMUSG00000112458, Xpot, Ascc2, Peli1, Gm20456, Ccng1, Clk4, Msantd5l, Zcchc10, Slc36a1os, Sack1g, Ctc1, Kctd11, Mir6924, Acadvl, Mir22hg, Kat7, Gm11520, Nr1d1, Limd2, ENSMUSG00000075480, Nt5c, Qtgal,
Rrm2, Eipr1, ENSMUSG00000092653, Hbp1, Akap6, Gm47552, Foxa1, Ndufb1, Ifi27, Traf3, Gm47507, Gm48888, Ggps1, Serpinb6a, Gm48056, ENSMUSG00000113399, Mxd3, Ctla2a, Gm49391, Gm48812, Uqcrb, Ramacl, Pik3r1, ENSMUSG00000047643, Thrb,
Mrps16, Mapk8, Gm15765, Gm30214, Dcaf11, ENSMUSG00000053588, Gmpr2, Nedd8, Eef1akmt1, 1700039M10Rik, Clu, Gm5464, Kctd9, Cdca2, Zc3h13, Rgcc, Dock9, Retreg1, Osr2, Gm35019, Klf10, Myc, Dennd3, Them6, ENSMUSG00000115946,
Gpt, Cyth4, Pla2g6, Sun2, Gm16576, Rpl3, ENSMUSG00000105167, Pim3, Twf1, Dazap2, ENSMUSG00000097093, Hoxc10, 4632428C04Rik, Ccdc191, Qtrt2, Naa50, Atg3, Slc35a5, 1700022E09Rik, 4930478L05Rik, ENSMUSG00000084746, Mir155, Tiam1, Gm49704, A930006K02Rik,
Gm49625, Hmgn1, Gm24794, Zfp677, 9330136K24Rik, Srrm2, Traf7, Rab26os, Gm50295, Sik1, ENSMUSG00000096022, Ltb, Mir6973a, Pex39, Rab5a, Yju2, Gm16712, Zbtb14, ENSMUSG00000117069, ENSMUSG00000073374, Smchd1, Gemin6, Zeb1, ENSMUSG00000063087, ENSMUSG00000103138,
Gm41693, Synpo, Tcf4, Ctdp1, Galr1, Cndp2, Rps6kb2, Ap5b1, Rps6ka4, Gm25855, ENSMUSG00000108414, Pabir1, Rcl1, Pdcd1lg2, Erlin1, Chuk, 4833438C02Rik, Ccdc186, Gm24875, Snora17, Ncs1, Dnm1, Gm27197, Lhx2, Arhgap15,
Tnfaip6, Scrn3, Cirsr, Dusp19, Psmc3, Gm10800, Fam98b, Srp14, Cdan1, Ell3, Ctxn2, Mtln, Chchd5, Cds2, Mcm8, Trmt6, Entpd6, Sdcbp2, Tox2, Mir7008, Ankrd50, Naa15, Gm37256, Gm43714, Clk2,
Rab13, H2bc21, H2ac20, ENSMUSG00000095701, Vav3, Extl2, Slc30a7, F3, Gm43823, ENSMUSG00000105550, Gm4861, Rabggtb, ENSMUSG00000065463, Zranb2, ENSMUSG00000105834, Slc31a1, Ttc39b, Gm12610, Itgb3bp, Pde4b, Btf3l4, Tmem125, Map7d1, Smpdl3b, Mul1,
Exosc10, Fam133b, Speer1f, Psmc2, Dnajc2, ENSMUSG00000089475, ENSMUSG00000054116, Abhd1, Gm10463, Acox3, ENSMUSG00000118495, Gm43769, Gm24524, Uso1, Btbd8, Idua, Ankle2, ENSMUSG00000104970, ENSMUSG00000086849, Bicdl1, Wsb2, 4932422M17Rik, Gm42907, Tecpr1, Gm43267,
Ing3, Irf5, Slc35b4, Trbv1, Gm38276, Trbv19, ENSMUSG00000104326, Gimap4, Gm32479, Nt5c3, Vmn1r39, Il23r, Spr, Gm44089, Rab7, Gm18422, Gm44331, ENSMUSG00000093409, Mrpl51, Ncapd2, BC049715, ENSMUSG00000072677, Sox5os3, Rpl28, Zfp628,
ENSMUSG00000108807, Smg9, Cyp2s1, Gm46015, Nfkbid, Lsr, Fam187b, Fan1, Whamm, Arrb1, Or52b3, Trim30c, Syt17, Eef2k, Lat, Dhx32, Fank1, Ptpre, Rpl21-ps13, Rplp2, Plpbp, ENSMUSG00000091154, Gsr, Gtf2e2, Dusp4,
Fgf20, Micu3, Mir7666, ENSMUSG00000045746, Yjefn3, Tssk6, Map1s, Gm45602, Elmod2, Tecr, Gm18001, Mri1, Nlrc5, Enkd1, 4933405L10Rik, Cenpt, Gan, Fsaf1, Gnpat, ENSMUSG00000110498, Kbtbd3, Aasdhppt, Casp4, Acp5, Septin7,
Gm48127, Vps11, Ift46, Rexo2, Gm5122, Dpp8, Parp16, Nedd4, Gm29164, Bcl2a1d, Gm37560, Rasa2, Cep70, Gm38327, Hemk1, Epm2aip1, Wdr48, Gm2449, F8a, Gpr174, Huwe1, Gm38319, Khdc1a, Dst, Fastkd2,
Mdh1b, Rhbdd1, Gm28884, Pfkfb2, Mapkapk2, Syt2, Gm24086, ENSMUSG00000097448, Gm34816, Arpc5, Rgl1, Rgs8, Ier5, Gm5532, Axdnd1, Vamp4, Mettl18, Firrm, Sele, Dcaf6, Adcy10, ENSMUSG00000094394, Fcrlb, Slamf6, Ifi209,
Drc8, Vash2, ENSMUSG00000097416, Txlnb, Gm20655, Myb, ENSMUSG00000097107, Eif4ebp2, Sar1a, ENSMUSG00000112581, Herc4, ENSMUSG00000045391, Cisd1, Rnf126, ENSMUSG00000083808, ENSMUSG00000112110, Gm47073, Nuak1, Gm47962, Slc25a3, Gm33377, Helb, Gls2, Gm52965, Erbb3,
Hus1, Upp1, Fbxo48, Stk10, ENSMUSG00000092894, Canx, Gm12205, Aff4, Tnip1, Ccdc69, Zfp672, Cops3, 4930544D05Rik, C1qbp, Zzef1, Cyb5d2, Mir132, Mir212, Gosr1, Pigs, Ggnbp2, Mir142b, Mir142, Ankrd40, Phospho1,
Sp6, Becn1, ENSMUSG00000081376, Sphk1, Cd7, Dtnb, Laptm4a, Rsad2, 5830428M24Rik, L2hgdh, Dmac2l, Arid4a, 3110056K07Rik, Rhoj, Atp6v1d, Eif2s1, Acot2, Tgfb3, Gm48008, Ddx24, Tex22, Stard3nl, Gm42683, Trim27, H2ac8,
H2bc8, Ripor2, Gmds, ENSMUSG00000113965, Ripk1, Nedd9, Tmem170b, Gadd45g, Ercc6l2, Zfp493, A630019I02Rik, Atxn7, Samd8, Zmiz1, Gm47920, Pbrm1, Dph3, Oxnad1, Gm18811, Gch1, Haus4, Tinf2, Gm49067, ENSMUSG00000084465, Mtrf1,
Sugt1, ENSMUSG00000115821, Golph3, 1810049J17Rik, ENSMUSG00000115641, Washc5, Nsmce2, ENSMUSG00000099034, Zc3h3, Eif3d, Gm49437, ENSMUSG00000116506, 4930578M01Rik, Fmnl3, Gm17349, ENSMUSG00000115938, Calcoco1, D930007P13Rik, Nagpa, ENSMUSG00000116936, B3gnt5, Tfrc, Usf3, ENSMUSG00000062284, Cd47,
Dyrk1a, Gm6712, Hcfc1r1, Thoc6, Snord60, Uqcc4, Tmem217, Hsd17b8, Snord52, H2-D1, H2-Q4, ENSMUSG00000079505, Dlk2, Tmem232, Gm9320, Calm2, Epcam, Fbxo11, Gm49992, Rnf125, Mocos, Ndfip1, Txnl1, Spire1, Gm45879,
Ier3ip1, ENSMUSG00000117732, Slc14a1, Zfp516, ENSMUSG00000109923, Mrpl21, Ighmbp2, Sf3b2, Gm50203, ENSMUSG00000098974, Snx15, Arl2, Men1, Stip1, Ms4a4c, Cep78, C130060C02Rik, Ankrd22, Ifit1, Ifit1bl2, Pcgf5, Hectd2, Exoc6, Frat1, Gm23113,
Hps1, Gm16244, Oga, Celf2, Il15ra, Nrarp, Pkn3, Fbxw2, Gm13481, ENSMUSG00000053472, Psmd14, ENSMUSG00000080873, Cry2, 4631405J19Rik, Alkbh3os1, D330050G23Rik, ENSMUSG00000093368, Pla2g4f, Coxfa4l3, Astl, Pcna, ENSMUSG00000084897, Phf20, Ptpn1, Zfp64,
Dido1, ENSMUSG00000084033, Tpd52, Mtfr1, Tnfsf10, 1700017M07Rik, Gm30173, Gm10293, Etv3l, Khdc4, Ash1l, S100a2, ENSMUSG00000087660, Pde4dip, ENSMUSG00000087759, Gm43066, St7l, Capza1, AI504432, Psma5, ENSMUSG00000085102, Larp7, Zgrf1, Gm22322, Gm43724,
Gm24494, Ccdc180, Bspry, Txndc12, Rab3b, Btbd19, Dynlt4, Kif2c, Gm12898, Exo5, Gm12946, Tmem222, Pdik1l, Tmem50a, Mthfr, Clcn6, Fbxo6, Ints11, Cptp, Chpf2, Cenpa, Gm43323, Cwh43, Kdr, Tmem175,
Gak, Selplg, Naa25, Acad12, Diablo, Vps33a, Gm42651, Ran, Sumf2, Gm43195, ENSMUSG00000106674, Sdhaf3, Gm26774, Ssbp1, Zfp212, Repin1, Gm44965, Hoxa1, Hotairm1, ENSMUSG00000098537, Rpia, Kdm3a, Usp39, Mogs, Gm44045,
Gm44199, Klrc1, Magohb, Gm44958, Gm44017, C2cd5, Caprin2, Ccdc9, ENSMUSG00000108523, Fbl, ENSMUSG00000109015, Cox7a1, Ccne1, Nr1h2, Gm32031, Gm37608, Gm45222, Thap12, ENSMUSG00000086477, Atg16l2, Numa1, Rbbp6, ENSMUSG00000108452, Mir7058, Ppp4c,
Fbrs, Zfp668, Acadsb, Ikzf5, ENSMUSG00000110092, ENSMUSG00000084783, Xkr5, Gm15816, Fnta, Leprotl1, ENSMUSG00000110178, ENSMUSG00000109880, Tlr3, Gm45542, ENSMUSG00000110419, Psd3, Ndufa13, Tmem161a, Zfp827, Inpp4b, Dnajb1, Atp6v0d1, ENSMUSG00000104168, Ranbp10, Txnl4b,
Ddx19a, Ddx19b, Cmc2, Cenpn, Gse1, Swsap1, Hspa8, Tbcel, Cd3g, Cep164, A830035O19Rik, Zpr1, Tpm1, ENSMUSG00000065346, Dcaf1, Uba7, Glb1, Tmppe, Rpsa, Nkrf, ENSMUSG00000085808, Ar, Pgk1, Prps1, Tsc22d3,
Gm37506, Gm28151, Raph1, ENSMUSG00000094655, Cul3, ENSMUSG00000102721, Gm28404, Clasp1, Gm37954, Nucks1, Gm37676, Snrpe, Ppfia4, ENSMUSG00000104291, Lamc2, Soat1, Prdx6, Pfdn2, Nit1, Dcaf8, Gm37145, Ifi204, Gm38322, A330023F24Rik, Sgk1,
Ostm1, Hsf2, 4930467K11Rik, Prmt2, Fam174c, Jsrp1, S1pr4, Ric8b, Cep83, Cep83os, Gm4065, Tbc1d30, Kics2, Ormdl2, Sarnp, Smtn, Lif, Slc1a4, Wdpcp, Mdh1, Asb3, Erlec1, Pank3, Ttc1, Havcr2,
Hnrnph1, Grm6, Vdac1, Nlrp3, Flcn, ENSMUSG00000087249, Snord118, Nlrp1b, Shpk, Trpv3, 1700016P03Rik, Ssh2, Slfnlnc, ENSMUSG00000083161, Acaca, C030037D09Rik, Gm11541, Wipf2, ENSMUSG00000065251, ENSMUSG00000106014, Prr29, Snord104, ENSMUSG00000045065, Unk, Hgs,
Arl16, Cog5, Sypl1, 4933406C10Rik, Gm24922, Arl4a, Ifrd1, Gm7008, Dnajb9, Mir5627, Pole2, Gm47545, Ppm1a, Gm17194, Zfp36l1, Psen1, Gm10433, Papola, ENSMUSG00000091762, Gm16085, Klc1, Ighv8-4, Gm18131, Zscan26, H2ac13,
H2bc13, H1f1, ENSMUSG00000082558, Gm23340, Gm22013, Klhl3, ENSMUSG00000021557, Gm47587, Rsl1, Zfp729a, ENSMUSG00000114923, ENSMUSG00000113631, ENSMUSG00000115523, Wapl, ENSMUSG00000115007, Pip4p1, Traj13, Traj12, Traj11, Mrpl52, Prmt5, Pbk, Ccdc25, Nudt18, Gm49009,
Cldn10, Mbnl2, Gpr183, ENSMUSG00000087221, Spef2, Zfr, Mir7212, Zfp622, Mtdh, Ncald, Derl1, Rnf139, Gm49356, ENSMUSG00000116289, Chrac1, Puf60, Kifc2, Zftraf1, Josd1, Tubgcp6, Hdac10, Scaf11, Ddn, Cox14, Zfp263,
Gspt1, Mir1945, 2610318N02Rik, Mir130b, Mir301b, Yeats2, Rfc4, ENSMUSG00000116733, Gm32312, Ppp1r2, Gm15729, Wdr53, Fbxo45, Umps, Gm15829, Fam162a, Mix23, Cd200r1, Gm15640, Gm15638, ENSMUSG00000087066, Il10rb, Scaf8, Zfp53, Gm50433,
Gm7912, Tnfrsf12a, Prss41, Eci1, Tbc1d22b, Tmem217b, Gm28052, Btbd9, Gm50240, Zfp871, ENSMUSG00000091968, Zbtb22, Nelfe, Skic2, Clic1, Atp6v1g2, Nfkbil1, Flot1, Abcf1, Or2h2, ENSMUSG00000089849, Supt3, AI661453, Spdyaos, ENSMUSG00000117637,
Sos1, Gm7400, Zfp438, Epc1, Egr1, Pura, Pcdh1, Tnfaip8, Ppp6r3, Ndufs8, Rce1, Malat1, Sf1, ENSMUSG00000079467, Snora57, 1810009A15Rik, Mir5136, Gm49416, Gm26183, Gm25443, Patl1, Mir3970, Arhgap19, Pi4k2a, Got1,
Cutc, Cox15, Cuedc2, ENSMUSG00000087485, Gm17490, Il2ra, St8sia6, Arl5b, Uap1l1, Abca2, Ntng2, 6530402F18Rik, Zer1, Phf19, Mir5129, Gm13522, Mtch2, Gm13780, Ext2, Spred1, Gpr176, Pak6, Spata5l1, Usp8, Gm25703,
ENSMUSG00000087377, Pygb, Spag4, Gm14224, Sack1d, Srsf6, Slc9a8, Rtf2, LOC118568483, Stx16, Osbpl2, Tcea2, Rgs19, Il21, Gm43822, Siah2, 4930593A02Rik, ENSMUSG00000036381, Ppm1l, Sh3d19, Fcrl1, Slc39a1, Crtc2, S100a6, Tnfaip8l2,
Ctss, H4c14, Gm38227, Hipk1, ENSMUSG00000104973, Lrif1, Gar1, ENSMUSG00000105797, Ak5, Depdc1a, Gem, Fbxl4, Rragd, Trmo, Abca1, Mup6, Fkbp15, Gm12798, Dynlt5, Faf1, Prdx1, Eif2b3, Mfsd2a, Sfpq, Zmym1,
ENSMUSG00000073753, Mir700, Nipal3, Lypla2, Zfp46, Gm24381, ENSMUSG00000084807, Vamp3, ENSMUSG00000096846, A630072M18Rik, Ptpn12, Gm43215, Lmbr1, ENSMUSG00000097561, Ube3c, Gm16014, ENSMUSG00000088646, Smim14, Gm43552, ENSMUSG00000107195, Ppat, Paics, Gm43057, Mob1b, Cnot6l,
Wdfy3, ENSMUSG00000106492, ENSMUSG00000097877, Gbp9, Tmed5, Tfip11, Kctd10, Ube3b, Rplp0, Gm43637, Plbd2, ENSMUSG00000104872, Pitpnm2, Polr2j, ENSMUSG00000107271, Gm20488, Gm43961, St7, Tmem140, Slc37a3, ENSMUSG00000044867, Herc3, Gm4761, Gm38114, Pcyox1

Transcription factor: Batf (basic leucine zipper transcription factor, ATF-like)
